Organism: Homo sapiens
Source: Enrichr library TISSUES Experimental 2025
Set type: genes or proteins expressed in a tissue or cell type
Resource: https://tissues.jensenlab.org/Search

Genes (1939):
ALKBH5, SF3B6, ENDOD1, PRSS16, MYF5, COL20A1, ATF7, NAA35, FAM221B, DHRS9, SGSH, ITIH3, SAMD7, ABCD4, VIPR2, TDRP, PLAAT2, PRKRIP1, EPB41, ARHGAP12, SOCS1, ZAR1L, COX7A1, MRPL34, PCCA,
UQCRFS1, FOXD3, FOCAD, HECW1, CHD4, TAF9B, KIF25, ABRA, ST6GALNAC1, CCDC12, NACA, AGPAT1, APOBEC3C, HMX2, TMEM192, FTL, PFN3, TMSB4X, SNRNP40, H2AC11, SDSL, ARAF, AQP6, ZNF22, BEND7,
NPIPA2, KLHL36, SCNN1D, SH2B1, ITGB8, LRRC52, ARCN1, FKBP5, APMAP, DENND3, CREG1, SGTA, CCDC32, OXER1, MLXIP, WDR33, DRC7, CCT4, FAM186A, BEND4, H1-3, SPEF1, CPSF1, COG2, DDO,
NPTN, TMEM164, RPL35A, HARS1, CYBA, ATF6B, ZFX, P2RX2, CENPT, EMC9, OCRL, ACSS3, ZNF146, BET1, DPT, ITGB1, ARL4A, PPIL2, HSPA1A, TCEAL9, FFAR4, RRN3, DRICH1, AP3D1, CNTF,
PRR33, TANC2, ARHGEF33, NARS2, ASCC2, LRBA, CD68, TRAPPC11, XRRA1, TMEM38B, USP15, ESRP2, CLN3, LRRC15, WNT7B, STX18, F13A1, POLK, RTL4, GPR137B, ERAL1, H1-4, EFCAB3, HOXA4, DNAJC11,
ESM1, SMAD9, TMED9, AFF2, LIFR, GTF3C3, ABCA12, PRDM14, TPO, RPN2, SH2D4B, TFF3, CCDC50, BCL2L2, IAH1, SHISA2, PKNOX2, GUCD1, LSMEM1, ARL16, BEX3, FJX1, NR1H2, KRTAP23-1, MPPE1,
NPM2, HHIP, NDUFA8, PLPP1, ATL3, RPL23A, MANF, PDZD11, ANKRD33B, TM4SF18, MRPL23, SERTAD3, KANK4, ULK3, MKLN1, DCN, SGSM3, KLHL6, CKM, RALGPS1, MARK2, RFPL4A, PAICS, H2AC21, NDUFAF6,
GLI2, PTBP3, GJA4, IFT27, OTOP1, CHODL, HINT2, TCEAL6, PHACTR3, USP8, ZSCAN18, EPOR, S1PR4, ZBED11, FBXO22, OR8U3, BUB1, MORN2, TMUB2, KRTAP8-1, LTB4R2, PRR13, ATIC, WFDC1, LRRC75B,
ESPL1, SPIDR, KCNJ16, ATP2A1, ASTN2, LAMTOR1, SCN1A, PLK4, KRT4, WDR45, MRGPRD, SPDYE3, SAXO1, POTEG, DNAJC7, ATP6V1C1, SLC35F6, OSTM1, AKT2, ZNF140, CLCC1, ASB5, EPC1, AKR1B1, INO80B,
ODAD1, RNF121, CALM2, NLK, TBX19, ZNF185, LRRC3B, TRPM7, CD59, IGFBP7, HTR4, UTS2B, ENHO, FAM117A, KLHL34, GABRA4, USP19, PTGR2, PSME2, PFKM, CARD14, FUS, TSC22D1, ADAM29, RPL23,
MED24, PPP1R21, TSPAN18, HTN3, LIPK, ANXA7, ETV5, TSPEAR, APOBEC3A_B, RGS1, H3-4, BHLHA9, RHOBTB2, VIM, UCN, NIPBL, GRIK1, DDIT4L, NKX2-1, GRM5, NDUFA11, PRAG1, CACNA2D1, MRFAP1, SRSF11,
SORBS3, GGA3, PMFBP1, NTMT1, HOXA9, KCNA10, GJC3, LAMTOR4, MT2A, ARRDC4, ERMARD, SUOX, CCDC150, NEUROG2, NNT, LOC102724023, PSMG2, PFN1, ARMC1, TMEM74, H2AC14, AKR1C4, MOAP1, TRMT2A, NEDD8,
NUMB, PHF2, STRN4, IMPDH2, NMRAL1, ENO1, SLC66A3, IGFALS, VASP, SPRED2, RPS6KB2, CASP5, GRPEL1, KIF21B, STAU2, RAB4B, RPS25, FIBIN, GBA1, PCDHA4, KIF23, CAPNS1, SLC8A1, INTS1, MAFB,
LHPP, SCARB2, CALR, SEPHS1, PCDHB11, RASGRP3, TFCP2L1, ZNF528, LIN28A, TMED4, HSPA5, UBA3, FSD2, PPEF2, FAM78B, MSRB3, PRMT8, DCAF12, IFITM3, UCP3, FGFR1OP2, PRG2, ZFHX4, EML3, MRPL10,
ATP5ME, BACE2, MRPL39, POLR2L, WDR88, DDR1, NPIPA9, RNASE11, PARP3, FIS1, RFT1, QRFPR, ALG14, FAN1, PDK4, AP3M1, RHOG, RHOB, GIT2, TOGARAM2, MN1, SLC10A1, BLOC1S2, S100A9, HNRNPAB,
XK, ARIH1, HIGD2A, FAM9B, CITED4, CDK5RAP1, DEDD, SCOC, NF1, SLC44A1, TPM2, S100A10, RALGAPA2, ATP7B, RAMP2, CKAP4, TIFA, RAB24, CHMP2A, EXTL1, DAAM1, ETFRF1, DCAF10, CUTA, FAM204A,
LRRC73, TTBK1, SNX22, FGF9, LYPLA2, DYNLL2, EMX1, SPA17, TAF1C, CBR3, CDHR4, ATP6V0C, TERB2, PTCD3, COX6A1, ENTHD1, SLCO3A1, ITPRID1, PFDN1, DPAGT1, GINM1, EIF2S3B, GIMAP1-GIMAP5, ARL5A, EPC2,
AP2S1, CHRAC1, FCRL3, TBPL1, DCAF8L1, USF2, CDK9, WDR74, SLC38A10, CYP2W1, SLC71A1, GPR173, RORC, TRPM6, SMN2, RAN, PROKR2, FKBP3, ZER1, FASTKD4, CELSR3, ABCB8, HLA-DRB1, MOV10, FITM1,
UCK1, ARAP1, TMEM209, THBS4, MCIDAS, COL10A1, ERP29, PTPRG, RMP64, CERK, LGI1, DDAH2, LMNA, AGA, FAM174B, ADAMTSL5, TSPAN3, CCDC9B, DCHS2, HOXC5, GPR3, HLA-E, MRAP, ARF4, GTF2B,
FIGN, ARHGEF28, CCDC70, SYMPK, ALLC, CES1, DAD1, ZFP62, KLF3, WDR25, PDS5B, HMGB1, CHRNA4, DISP3, SETMAR, RPL37, RTP4, ELP2, CD300A, COX5B, INHBA, SKIL, SLC26A7, HHATL, LGALS3,
RRAGB, GTPBP2, NLRP13, SLC33A1, SRRM2, TXNL4A, ZCCHC17, ABCC2, SAC3D1, GTF2H2C, APH1B, PRSS55, PPWD1, TBC1D15, NRSN1, NOP58, PRAME, SURF4, THRAP3, ATP5F1A, DDIAS, CRELD2, PNPLA4, TSNAXIP1, RNF34,
TAL2, ESD, MSX2, KIAA1217, INSIG2, SPPL3, CATSPERB, LHX1, RAB8B, TNFSF18, B3GNT9, MSX1, MCFD2, CWC22, TP53INP2, H2AC12, HSP90B1, STARD3, P4HB, EIF3K, DSCC1, ZDHHC20, CPSF2, SMIM20, ACOT9,
SRBD1, STARD6, SOWAHA, NAA50, CLVS2, DTX3, PRDM2, SYT5, S1PR1, CCDC88B, TLR9, TREML2, CACNA1C, FRS2, RPS14, OTOP3, SEC11A, ENTPD4, LSM14B, CCR9, ALG8, WDR83OS, PCSK7, RABGAP1, GPR137,
PRDX1, SLC22A3, DDX39B, TM4SF5, CTDSP1, PEX13, ZNF695, ZMAT4, NSD1, TMEM144, C1GALT1C1, SPOUT1, RNF148, ACSF2, PDCD2, DDX23, PDSS2, RPL6, UBE2R2, CYP4Z1, FMOD, FGL1, CMKLR2, BHLHE23, LAMTOR2,
FBXL2, MED14, PLA2G10, PEX5, DEFB115, GALT, GPS2, POFUT1, CYB561A3, TSC22D3, BORCS7, CES2, GSTK1, LENEP, DYNLL1, OIP5, SLC15A5, CCDC182, THAP5, EMB, PDZD9, TUBG2, ZNF544, PLPP5, BDH1,
PNPLA8, WEE2, PCIF1, TOM1L2, USP3, KRT6C, VPS52, SEC11C, CNBD2, SIN3A, KEL, EDAR, ZNF296, HSP90AA1, ZNF541, NECAP1, EIF4A3, RIC3, N4BP1, ERFE, AFF1, NAALAD2, RPS27, CISD2, METTL23,
COMMD6, IFT140, MMRN1, PRP4K, SSNA1, DACH2, ALG12, CALM3, POLE4, KLKB1, ABHD12B, ATP6V0E2, PIWIL3, NAB1, CST9, PSMB6, RSPH14, FZR1, PEAK3, HLA-DRB3, TNFRSF1A, TMBIM6, C1GALT1, PIP5K1B, SSC5D,
TMEM256, TMC5, CADM2, OR7C2, MLF2, HDDC3, UQCR10, INTS10, NCOA5, GFAP, C1QTNF2, SLC17A2, JMJD8, MYB, NOBOX, FBXO25, ANKRD34C, DCC, PSMA6, DPH6, PACSIN2, HIBADH, ACSL4, HAO2, NDUFA3,
COA5, PPIB, PLRG1, TPMT, TOP1MT, LYPLAL1, KRT37, BRCA2, RB1CC1, NME6, APTX, GABRA3, RNF20, FOXS1, CTXN1, CASTOR2, TSFM, ZNF506, TYW3, MRPL51, SLC27A4, OR10Q1, NAP1L1, TMEM147, SPINK7,
TAPT1, CLASP2, MANBAL, SPRY3, ZSCAN20, PTPN21, OSBPL3, CDCA7, RLN3, OR4C3, FGF3, DMAC2L, PURG, ZNF831, SH3RF1, CRABP1, ABCB5, CMC1, INO80E, FAM50A, LRP10, MDH2, TMBIM1, TRIR, CNOT11,
MAN1B1, ACOT6, RYR3, ANXA5, TRIB2, POLR2F, ANO1, NKX3-2, CLIC3, ZNF589, SHISA6, ATG4B, SGPP2, CNOT12, GMPPB, GTF3C6, PSPC1, HMG20B, SMNDC1, BICC1, RAB12, ETFDH, GPR19, DRD1, RMDN1,
TOMM22, BARHL2, EHMT1, TMEM215, PNKP, RPS17, POGZ, CENPE, BHLHE41, GNL2, IYD, SCGB2B2, TSPAN9, TIGD3, TAS1R1, IFNB1, ZZZ3, ARMC10, TBR1, TEAD1, ASAH1, CACNA1E, MRPL42, YKT6, BEX5,
RETSAT, RNLS, TMEM212, GPR139, RNF19A, PDGFRL, ASPM, INSRR, HNRNPH2, EIF1, GPRASP2, LY6E, KDM4C, TMEM216, TIMM10B, LOC102723553, RRP36, SAXO5, NR5A2, OXSR1, ROMO1, EFCAB11, HNRNPA1, PCGF2, MAGEB17,
LLPH, PTAR1, CPSF6, UNC93A, NUPR1, MOK, SLC17A4, OTP, CCDC15, ALDH9A1, MCM3AP, SLC22A24, ZNF668, PLP1, RNF213, DGKI, CHGA, PHF12, ARSD, H2AC1, KLF13, HNRNPA3, DEFB121, KSR1, OR51T1,
OR52I2, STRN3, CTNNAL1, PIAS3, RAB5IF, RPL14, ZNF429, OSTC, SFXN4, FYTTD1, ATL2, GCSAML, HMGCR, MFSD6, DNAJC3, PCGF5, PEF1, MYOG, NINJ1, KRT86, PEBP1, ARHGAP40, TMEM266, EFHC1, TP53I13,
DPPA2, DNAJC13, TEDC2, RND2, FAM162A, HDAC11, PEBP4, WNT3A, UGGT1, SLC35A1, FMO3, PVALB, TMEM60, TRAP1, MRPL43, MT1X, SMIM14, RRAGA, KCNJ10, RCC2, LAMP1, MRPS21, BARHL1, CPM, NPS,
TMEM168, ADGRE3, TMEM69, ANKH, MTCH1, ADGRG4, COQ7, ATP5MK, FGFBP2, ATP9B, DQX1, NPIPA8, GARIN6, IFT52, GPATCH8, SLC27A3, APPL2, HOXA6, CSNK2B, MRRF, KRTAP21-3, IRF6, TP53AIP1, COG3, GABARAP,
CA2, CCDC92, KLK10, PDCD1LG2, TROAP, NUP210L, SERF1A, APLP2, ASF1A, IGSF3, UBR7, XRCC6, CD244, PCDHB12, TCEA2, TREM1, NEURL1, SYNRG, ALG9, EIF4EBP3, MRAS, ATP1B1, LPCAT2, SDHAF2, GLYR1,
KLC4, GANAB, PAX9, HCRT, ATP5MC1, DEFB116, CRYBG3, EFCAB10, CANX, ADGRG5, OR13C3, ADAD1, GTF2I, RABGGTA, IFITM2, HSPA1B, HLA-B, MLH3, SYT10, MARCHF10, SYT6, TTC7A, YAF2, PNPLA2, PGBD1,
TMEM135, RING1, SGSM1, POLD4, STAM2, HOXC8, TMEM14C, ARL14EP, RPL36AL, ABCG8, GTF2IRD1, OR4X2, ZNF254, ODR4, LOC400499, DCTN3, LRRC47, FNIP1, HAX1, SIAE, TUBGCP6, SNX8, IZUMO3, PRKAB1, SMARCAD1,
LETMD1, TAAR1, PVRIG, ATPAF2, CREB1, MYO1A, RXRG, NLRP7, ADIG, KDM1A, ZNF714, TNNC2, RPSA, COXFA4L2, ETS1, DEFB131A, NWD1, NDUFB6, CD200, SELENOM, DUSP11, GNB1L, KRTAP24-1, KHDC3L, RPP21,
CHCHD2, DYM, ANTXR1, SUCLG1, TMEM225, TCEAL4, S100A13, JAGN1, KASH5, CORO6, ENPP1, VPS8, ISG20L2, RPL39, KLHL13, TDO2, CCND3, OLFM2, DHX15, TOR1A, BET1L, TMEM33, POTEB3, ATM, WFDC8,
SGCE, WDR49, FBXL5, PODNL1, CD300LD, TMEM132C, UCHL5, CDK16, SHROOM2, SCRN3, IGFBP4, RDH14, RNASEK, GAL3ST4, RPL37A, PHF14, ZNF761, NUDT5, IDH3A, LSM8, TTC12, ORMDL2, EPHX3, TMPPE, KPNA7,
GALNT12, GPR137C, RPL29, GMDS, NPM1, UBL5, CCDC39, ADAM9, SERINC2, UQCC1, SARAF, ECHS1, OTOS, RIMKLB, URI1, LRFN2, CIRBP, PHEX, HNRNPA2B1, KXD1, SIX1, IFT122, H3C13, ZNF558, MCCD1,
ACBD6, VAMP5, NPY2R, LCN12, ARIH2, MED11, APOD, MCRS1, CHST8, SF3B2, SNTB1, SPATA31D1, POT1, NDUFAF4, DEAF1, MYPN, INPP5K, MPC2, RBBP9, NHSL3, CNDP2, ATF6, LGALS3BP, HAL, KCNG2,
ENTPD8, TFCP2, EPCAM, JKAMP, HMGN2, ANKLE2, DBX1, SPDYC, COXFA4, NLRP12, ZNF80, H1-0, AREL1, MPP7, CSTF1, CSGALNACT1, UGDH, TPH2, LTBR, MIF4GD, DEPDC7, RCOR3, FKBP11, ATP5MF, LCOR,
TGM5, FHIP1A, ZNF660, SEC24D, MYCBP, STX7, SLC35F4, ERH, MSI1, IRF2, RPS18, RNF149, RNF214, MTA2, PDIK1L, RAET1E, CENPI, KRT7, CDT1, GSG1L, CTC1, RBFOX1, ERCC3, PCSK6, TVP23A,
TXNDC5, CGNL1, GCSH, PCSK1, RTP3, SCN9A, TSPAN32, MFAP4, ZNF493, TBCA, UCN3, RNF17, PRLR, PPP1R15B, MYL6B, ROPN1B, NPIPA5, LRFN4, TSPAN5, TRAPPC1, AAAS, ZEB2, RPL7L1, GTF2A1, SLAIN2,
DAPK2, PLK2, NADK2, PLK5, MRPL55, ARL6IP4, HSDL1, TLX3, MACO1, COQ9, NDFIP1, FCGBP, RPN1, IRS4, CALHM3, INTS12, DNAJC15, ATP5F1C, TRIQK, ZFAND5, PCYT1A, AIM2, RNPC3, RSRC1, DNALI1,
OR4K1, CREBRF, KRT40, CHRNA10, EFHD2, TUSC3, CBLL1, MTFR1, SEM1, LKAAEAR1, CCL28, KAT5, NUMA1, ARRDC3, IFT38, IL1RAPL1, KIAA0319, ZGRF1, TMEM141, ZSWIM9, MRPL40, CNTN6, HSF1, AGMO, KARS1,
USP44, GALNT8, AIMP2, UVRAG, STATH, SFTPA2, LARP6, TALDO1, SRGN, PHF5A, PAXX, TRIM72, PRKACG, XAF1, COMT, SMARCD2, BLM, KCNMB1, DHRS7B, REPIN1, CCDC160, TBC1D23, RPL10L, MRPL44, DNAJB11,
PPP2R1A, GSR, CALCB, KHNYN, TMEM258, ARPC1A, SRSF2, DCDC2C, NBPF15, SSMEM1, MT1G, YBX3, NUDC, CCNT2, LRTM1, SLC4A5, NDST3, GRHPR, CCT7, RPL22, ARL11, ANKRD12, BBS4, ADAMTS20, ANKMY2,
SMIM15, DES, PALS1, NPNT, TM2D3, HSD17B10, PCYT1B, GTF2H2, CALHM6, PREB, DNASE1L1, ZNF683, CRHR2, RAB36, PCDHB1, MTFR1L, GOLPH3L, GARRE1, ZNF474, GPAA1, TMEM35B, CCNB1IP1, METTL25B, GLB1L2, MARCHF2,
H3-3B, GPALPP1, SACS, EXT2, BMPR2, RNASE9, ATP5PB, NME4, IFI27L2, CES5A, MORC3, HEATR9, BBS9, LDHAL6A, HLA-C, TINAG, RUVBL2, ZNF880, SUPT20H, MCCC2, PIGQ, GOLGB1, MTIF3, UBE2H, USP36,
RPS11, SMOC2, CTSV, SCPEP1, S100Z, BIN3, MBD5, MCHR1, ZNF3, FNDC4, CRLS1, POTEC, ALOXE3, SEMA3D, MXD4, SLITRK6, KIAA2013, TMEM9B, FASTKD2, AURKC, FOXE1, TRA2A, PTPN22, MEOX1, KCNIP3,
CYP4V2, SNRNP35, HLA-DQA1, HNRNPLL, NEMF, MYO5B, PIGF, SLC35H1, PDZRN4, EFCAB12, ACAD11, PECR, RHBDF1, KRT13, RNF14, NDUFB10, ORMDL3, OVOL3, SCMH1, MYL1, U2AF1L4, HHEX, KANSL2, KRT38, NGDN,
ASTL, CREBBP, NPSR1, NUP37, CRTAM, USP39, JTB, NFIX, SPINT2, ZFR2, FLT3, NAXE, TMEM50A, PTTG1IP, SLC44A2, CIAO1, IRF2BP2, NUDT14, BCCIP, RTF2, PPP1R8, ARRDC2, TRPM5, TRO, MRPL21,
PPA2, BMP3, PTMS, CALCR, KTN1, USP20, ATP5F1D, EEF2, MYO1H, PLAAT5, SLC41A1, LZTS2, PDE3B, B9D1, RAB41, GOLGA7B, ABHD2, STMN4, RAD9B, MCF2, ATP5IF1, OTUB1, GPATCH4, TMEM218, FAM216B,
NCAPH2, TMEM101, FARSA, GLT8D2, GJD4, TMEM54, PPIE, MSL2, SGO1, PHLDA2, AJAP1, CAMTA2, TCEA3, GINS1, SAT2, TRIM29, ZNF706, RPS24, TRNT1, RPS7, H1-1, SLC16A14, RAI2, DHX38, LRP11,
ZCRB1, TRIP11, SIM2, POTEH, ZP2, IL5RA, CLPSL2, STAM, HNF4G, AGAP2, SENP7, NR4A1, MYO3B, ARHGEF3, BMPER, CNTD1, AP1M2, ZNF280D, SYCP2L, PDZRN3, IL23A, TMEM59, DACT2, COA3, EFNA2,
PPEF1, CAV3, AMDHD1, PROKR1, PI3, YIPF5, COL4A3, FST, HSD17B12, AMY2B, BMP2, MORN5, EN1, KIF14, UTS2, WRNIP1, SELENBP1, KMT2E, DPP6, PRRG3, NFE2L1, ATOH8, KCNG1, RNMT, SELENOF,
TNNI2, YPEL4, TOM1, TMIGD1, CYSTM1, MLLT10, SRRM3, DROSHA, SRSF9, GATA4, BPIFB6, TCN2, DYNLT1, TRPM1, CDK13, SORD, SPRR1B, OR8S1, HTR1D, TENT2, RPL27, TSEN34, NT5DC1, LRRC55, EPAS1,
DUSP13A, EME1, ZBTB35, LYZ, LYSMD3, CKLF, JPH3, TMEM9, KCNJ6, SMR3B, CPSF4L, NAA38, LOC102724560, PSME4, DKK4, HOXB9, SET, SPX, DLX2, LHFPL6, FEM1B, C2CD4B, INTS8, ERN2, ZNHIT3,
PCDHA6, ETV1, PTPRB, MUC15, KDM4E, CASR, IRX6, RHBDL1, LEPROTL1, NONO, KNSTRN, ADPRS, ISOC2, MATK, RFPL4AL1, NPY5R, PLXNA3, ERGIC2, MRPL52, NEUROD4, COPRS, TIPRL, BFAR, SMTNL1, SMPD1,
DCAF11, GOLIM4, TMSB10, GLT6D1, VPS26C, PLCB4, BRD2, SWI5, H2AC7, RPRD1B, APPBP2, COX7A2, PPIL1, MICOS10, TMEM167A, ATP6AP1, NDUFV2, SNRPD3, KLHL27, H3C7, CCDC141, MRPS30, UBA2, IPO11, RSRP1,
AQP11, SLC39A9, STEAP4, XKRX, FRK, PSME3, HMGN5, BEST3, ZNF740, SNAPC3, SNURF, IFT20, NDUFAF2, DCAF17, KMT2C, SDAD1, SLC52A1, SLC25A37, NDUFA12, GLRX5, LHX6, TIMM50, ARGLU1, SEC22C, N4BP3,
FBXO32, MROH9, MTRES1, APOL5, NDUFB1, RMND5B, GYG1, PTCH2, VSTM2L, SLC30A2, AAGAB, RPS13, LRRC31, ARL2, NUP160, CEPT1, SIAH1, SLC25A12, ACO2, RBP7, SMUG1, AMZ1, MGST3, TLE4, NDRG1,
OR14K1, HACD3, COX4I1, COX5A, ENAH, CYRIA, RPL5, PCBP3, TKT, TG, NTMT2, MFSD11, LANCL3, FGF5, RTP5, MYL6, OCIAD2, CCDC172, EIF4A2, KMT5A, NMD3, VPS13D, EIF1B, DPYSL4, OTUD7A,
FOS, G6PC1, RNPS1, TMEM126A, ACSM4, COA6, SERBP1, HLA-A, ABHD17A, PLEKHA1, CHCHD6, VAV1, SLC25A39, TRAPPC10, KCNJ2, LOC100288966, CAV2, TOMM7, KLHL5, PABIR2, AIG1, SPCS2, TMEM41B, HLA-DRB5, SIGLECL1,
SLC25A28, DBNL, VAV3, RPL31, PLA2G5, EBF4, BDKRB1, GTF2IRD2B, ALYREF, EIF4E3, D2HGDH, CCDC27, CMTM2, CCNK, FN3KRP, GARIN5B, RSPH10B, RAP1A, NUCKS1, MAP7D2, TCERG1L, GABRA2, SNX9, VPS54, ARFGAP2,
COX16, TIMM10, NXNL2, CPQ, RAB5B, ELAPOR1, COQ6, MAP3K1, HLF, SLC10A3, CBY1, UBA5, DOCK6, ST3GAL3, ACTR1B, TPT1, PRH2, CEACAM4, MRPS22, OVCH1, CDH12, NRIP3, NDUFB11, EYA2, CSF2RB,
MGMT, LAPTM4B, MGP, PCDH8, SPARCL1, SGMS2, ZNF280A, SLC25A46, TMEM98, STK33, MKKS, CRH, ZNF561, COMMD1, CADPS, SLC51B, GPCPD1, KIAA1549, ACHE, NOB1, RTN4R, OR2D3, COL8A1, FGGY, CHN1,
ACAD10, PALLD, MELK, TMEM156, ZMAT1, P2RY4, FKBP1C, P4HTM, TMEM203, NUP98, THYN1, GMPR2, LCT, FOXP4, ATP5MJ, H2AC20, WDR59, SERF2, NME2, TTLL6, SMAP1, UPF1, SLC16A2, ZNF454, EPS8L2,
COPG2, ANGPTL1, LRIT3, PRPF39, ABI2, WDR46, TMEM52B, RPL18, SIGLEC8, DNAH10, UBE2J2, SNX13, DERL1, MS4A6A, RNF146, EPHX1, IL13RA1, SIVA1, TMEM14B, RNF222, SRP9, AP1G1, CACNG1, TMEM63A, PRMT7,
TMBIM4, SGCD, AUP1, IER2, CPXM1, CNBP, CD82, MTMR12, EVX2, HDHD2, NSMCE2, RIIAD1, TET1, HNRNPK, CELF1, LDOC1, TARP, AVPR2, CD9, GPR31, DNA2, EPB41L5, HCAR2, CD164, ZIC3,
TRIP10, ARV1, BRPF3, FBRSL1, KRT5, TIMCC, KRT16, CS, ACTR10, MARCHF5, NOX4, DBNDD2, MCRIP1, DNAJB14, LAMTOR5, DTWD1, NDUFC1, PHKG2, TMEM123, SRPX2, CDC73, IL18R1, USH1G, HINFP, MSH4,
ORMDL1, LHFPL3, HSFX2, CHD6, RTP2, TMOD3, PIF1, OR2M4, DUS1L, IFT22, KCTD2, SNRPN, LRIT2, RAMP3, MSL1, SPG7, ELOVL7, TPI1, NKPD1, BIRC7, PGAM4, TAPBPL, TSPAN14, SLC25A27, NR2C1,
SMYD3, BMP8A, CTNNA3, PXT1, NKX6-3, VWA2, PCBP1, OR2AK2, PADI3, TGFBR2, PRDM8, MRNIP, KRT6A, RPRD1A

Gene list: THROAT
